Organism: Homo sapiens
Source: Enrichr library Rummagene transcription factors
Set type: gene sets mined from supplementary tables of open-access papers
Resource: https://rummagene.com/

Genes (164):
CTSB, CLXN, SHISAL1, ZNF718, ITGB1, ZNF726, ALG9, RBFOX1, TMEM242, ABHD2, BANF2, CKS1B, BHLHA9, NCOR2, SPEN, TRIM31, ZKSCAN5, CLASP2, ZNF728, QKI, ROBO2, STXBP2, DGKB, RGS10, ZNF775,
EZH2, ANXA6, TACC1, CD2BP2, CSNK1A1, RHEB, ZNF595, CLK1, TIMP4, INSYN2A, FOSL2, EEF1D, ACSBG2, XRN2, PDP1, CBL, PRPS2, ARNT, NAB1, NR4A1, DNAJB6, UBL7, TTLL12, INCENP, PMPCB,
ZMYND11, PTPN14, TBC1D16, TMEM41B, ZBTB20, ZBTB16, SLC3A2, ARHGAP24, MAGED2, PPP1CB, ZNF780A, EML4, MIDN, OR13A1, SLC17A7, SLC4A2, UBALD2, NRBP1, ZNRF3, SLC38A2, CATSPER2, BPIFB4, TEAD1, MMEL1, CPN2,
TAF1L, ZNF732, NKD1, DLEC1, SMYD3, EIF2B4, CUEDC2, SWSAP1, NCOA3, MBD6, RAP2B, MYO9B, GALNT16, NELFCD, CWH43, MYOF, TUBB, PHOSPHO1, PTPRG, UBIAD1, VANGL1, DPH6, SAMTOR, TTC8, DSC1,
YAF2, RCOR1, RPS27, KDM2B, SMPD3, SLC23A2, LRRC4C, ZNF418, DISP1, OGDH, RFX7, TAF1, DUSP9, PNPLA2, TANK, IFT88, TLE6, RAPH1, HSPA4, SUPT4H1, AP3M1, ZNF521, SH3GL1, SLC2A4, ZNF703,
ZNF90, PDIA4, PRP4K, EPPK1, WNT11, SP5, SH3BGRL2, ZNF716, RBM6, CNNM2, HES1, SRSF1, CFAP157, CDK5R1, DDX46, RPS6KA2, YWHAQ, FERMT2, ZNF490, FKBP5, TRIM8, SGPP1, CD7, BHLHE40, USP9X,
CTIF, JUNB, SNAPC4, SMIM29, ZNF708, AXIN2, HNF4G, TCF7, NTMT1, TGIF1, CAPN7, ZNF117, RAPGEF6, HINT3

Set: PMC6744561-41467 2019 12125 MOESM7 ESM.xlsx-BRCA2 393 TCF7 Rep1 Sorted peak-Gene Name TCF7
Study: PMC6744561
